# severe combined immunodeficiency 124

Organism: Rattus norvegicus
Source: Rat Genome Database disease ontology annotations
Evidence codes: ISO sequence orthology

A severe combined immunodeficiency that is characterized by the onset of recurrent infections in infancy or early childhood and that has material basis in homozygous or compound heterozygous mutation in the NHEJ1 gene on chromosome 2q35.

Genes annotated directly (1):
- Nhej1 (nonhomologous end-joining factor 1): ISO from CTD; ISO from OMIM; ISO from ClinVar PMID:16439204

Identifier: DOID:0061090
Synonyms: CERNUNNOS-XLF DEFICIENCY; IMD124; Immunodeficiency 124; NHEJ1 Syndrome; SCID, Autosomal Recessive, T Cell-Negative, B Cell-Negative, NK Cell-Positive, with Microcephaly, Growth Retardation, and Sensitivity to Ionizing Radiation; Severe Combined Immunodeficiency with Microcephaly, Growth Retardation, and Sensitivity to Ionizing Radiation
Parent terms: is a autosomal recessive disease; is a microcephaly; is a severe combined immunodeficiency; is a Growth Disorders
